Organism: Schizosaccharomyces pombe
Source: PomBase single-locus phenotype annotations

Genes whose perturbation gives this phenotype (1):
- myo2 (myosin II heavy chain myo2): myo2-LT (fusion_or_chimera, Not assayed or wild type, microscopy) PMID:30928696; myo2-ST (fusion_or_chimera, Not assayed or wild type, microscopy) PMID:30928696; myo2+ (wild_type, Overexpression, microscopy) PMID:20110347

Phenotype: decreased rate of protein exchange in actomyosin contractile ring
A cellular process phenotype observed in the vegetative growth phase of the life cycle in which the rate, or speed, of protein exchange in the actomyosin contractile ring is decreased. Normally, proteins including actin and myosin are turned over between the contractile ring and elsewhere in the cytoplasm; exchange is faster during than before ring constriction.
Identifier: FYPO:0006188
Synonyms: decreased rate of protein exchange in actomyosin contractile ring during vegetative growth; reduced rate of protein exchange in actomyosin contractile ring
Parent terms: is a abnormal protein localization during vegetative growth; is a abnormal actomyosin contractile ring organization; is a abnormal dynamic protein localization pattern
